GO term: cell migration involved in coronary vasculogenesis
Species: Mus musculus
Database: Gene Ontology annotations
Description: The orderly movement of a cell from one site to another that will contribute to the differentiation of an endothelial cell that will form the blood vessels of the heart.
Identifier: GO:0060980
Parent terms: is a cell migration involved in vasculogenesis; is a cell migration involved in heart development; part of vasculogenesis involved in coronary vascular morphogenesis
Aspect: biological process
Evidence codes: IC inferred by curator

Genes annotated directly (1):
- Nrp1 (neuropilin 1): involved in, IC PMID:24401374
